# TRIM32-related limb-girdle muscular dystrophy R8

Organism: Homo sapiens
Source: Orphanet rare diseases and associated genes

A mild subtype of autosomal recessive limb girdle muscular dystrophy characterized by slowly progressive proximal muscle weakness and wasting of the pelvic and shoulder girdles with onset that usually occurs during the second or third decade of life. Clinical presentation is variable and can include calf psuedohypertrophy, joint contractures, scapular winging, muscle cramping and/or facial and respiratory muscle involvement.

Associated genes (1):
- TRIM32 (tripartite motif containing 32): disease-causing germline mutation(s), PMID:20301582

Identifier: ORPHA:1878
Parent terms: is a Autosomal recessive limb-girdle muscular dystrophy; is a Qualitative or quantitative defects of TRIM32
